NONHSAG039954
Homo sapiens, miEAA, NPInter mature

microRNAs (9):
- hsa-miR-877-3p
- hsa-miR-4458
- hsa-miR-6884-5p
- hsa-miR-744-3p
- hsa-miR-196b-3p
- hsa-miR-3529-5p
- hsa-miR-4500
- hsa-miR-379-3p
- hsa-miR-485-3p
